Structure: pm5VR
Species: Caenorhabditis elegans
Database: WormBase anatomy annotations
Description: Pharyngeal muscle cell nucleus
Identifier: WBbt:0004309
Parent terms: is a pm5 precursor

Genes expressed here (1):
- efn-2 (Ephrin RBD domain-containing protein): WBPaper00044067
